positive regulation of imaginal disc growth (GO:0045572)
Drosophila melanogaster, FlyEnrichr library GO Biological Process GeneRIF Predicted zscore

Set type: genes predicted for the term from their co-expression with genes already linked to it

Genes (10):
CtBP, drl, fz, jing, N, nkd, robo2, tara, trn, Wnt5
